Set: GOBP_REGULATION_OF_INTERLEUKIN_1_MEDIATED_SIGNALING_PATHWAY
Species: Mus musculus
Database: MSigDB 2026.2.Mm, GO biological process
Description: regulation of interleukin-1-mediated signaling pathway
Exact source: GO:2000659

Members (9):
- Sigirr (single immunoglobulin and toll-interleukin 1 receptor (TIR) domain)
- Il1r2 (interleukin 1 receptor, type II)
- Otud4 (OTU domain containing 4)
- Il1rn (interleukin 1 receptor antagonist)
- Il6 (interleukin 6)
- Zbp1 (Z-DNA binding protein 1)
- Vrk2 (vaccinia related kinase 2)
- Il1r1 (interleukin 1 receptor, type I)
- Tax1bp1 (Tax1 (human T cell leukemia virus type I) binding protein 1)
